GO term: response to estradiol
Species: Danio rerio
Database: Gene Ontology annotations
Description: Any process that results in a change in state or activity of a cell or an organism (in terms of movement, secretion, enzyme production, gene expression, etc.) as a result of stimulus by estradiol, a C18 steroid hormone hydroxylated at C3 and C17 that acts as a potent estrogen.
Identifier: GO:0032355
Synonyms: response to E2 stimulus; response to estradiol stimulus
Parent terms: is a response to lipid; is a response to oxygen-containing compound
Child terms with annotated genes: cellular response to estradiol stimulus (5)
Aspect: biological process
Evidence codes: IBA biological aspect of ancestor; IDA direct assay

Genes annotated directly (8):
- cyp19a1a (cytochrome P450 family 19 subfamily A member 1a): acts upstream of or within, IDA PMID:19095286 | involved in, IBA
- vtg5 (vitellogenin 5): involved in, IBA
- vtg6 (vitellogenin 6): involved in, IBA
- cyp19a1b (cytochrome P450 family 19 subfamily A member 1b): acts upstream of or within, IDA PMID:18041942; IDA PMID:19095286 | involved in, IBA
- vtg2 (vitellogenin 2): acts upstream of or within, IDA PMID:19095286 | involved in, IBA
- esr1 (estrogen receptor 1): acts upstream of or within, IDA PMID:19095286
- vtg4 (vitellogenin 4): involved in, IBA
- vtg1 (vitellogenin 1): acts upstream of or within, IDA PMID:18020687; IDA PMID:19095286

Further genes annotated to more specific terms (5):
esr2a, esr2b, gper1, myod1, sstr2a
